Gene set: cervical vertebral transformation
Species: Mus musculus (genes given as human orthologs)
Database: Harmonizome dataset MPO Gene-Phenotype Associations
Description: homeotic transformation of any cervical vertebrae to adopt the fate of another vertebrae (Mammalian Phenotype Ontology, MP_0004615)
Link: http://www.informatics.jax.org/searches/Phat.cgi?id=MP:0004615
Set type: phenotype
Association: gene-phenotype associations from phenotyping studies of knockout mice
Measurement: association by various assays depending on phenotype

Genes (37):
- CYP26A1 (cytochrome P450 family 26 subfamily A member 1)
- HOXC8 (homeobox C8)
- FGFR1 (fibroblast growth factor receptor 1)
- CDX2 (caudal type homeobox 2)
- SCMH1 (Scm polycomb group protein homolog 1)
- RARB (retinoic acid receptor beta)
- WNT3A (Wnt family member 3A)
- RARA (retinoic acid receptor alpha)
- HOXB2 (homeobox B2)
- HOXB5 (homeobox B5)
- HOXD4 (homeobox D4)
- BTG2 (BTG anti-proliferation factor 2)
- E2F6 (E2F transcription factor 6)
- MLLT3 (MLLT3 super elongation complex subunit)
- RNF2 (ring finger protein 2)
- HOXB6 (homeobox B6)
- PDS5A (PDS5 cohesin associated factor A)
- HOXA5 (homeobox A5)
- PHC2 (polyhomeotic homolog 2)
- RPS7 (ribosomal protein S7)
- MTF2 (metal response element binding transcription factor 2)
- PSIP1 (PC4 and SRSF1 interacting protein 1)
- PHC1 (polyhomeotic homolog 1)
- PGAP1 (post-GPI attachment to proteins inositol deacylase 1)
- GSC (goosecoid homeobox)
- HOXB8 (homeobox B8)
- HOXB4 (homeobox B4)
- SUZ12 (SUZ12 polycomb repressive complex 2 subunit)
- SF3B1 (splicing factor 3b subunit 1)
- KMT2A (lysine methyltransferase 2A)
- HOXA4 (homeobox A4)
- RARG (retinoic acid receptor gamma)
- CDX1 (caudal type homeobox 1)
- PCGF2 (polycomb group ring finger 2)
- GDF11 (growth differentiation factor 11)
- COMMD3-BMI1 (COMMD3-BMI1 readthrough)
- TASP1 (taspase 1)
